Organism: Homo sapiens
Source: ChEA3, ReMap ChIP-seq library
Content: genes near the strongest ChIP-seq peaks of the factor, merged over experiments

Putative targets (1350):
TPM3 MIR190B LINC01645 RNA5SP292 DIAPH2-AS1 SLPI RN7SL461P OTX2-AS1 RNU6-1204P OTX2 CFAP141 DNAH6 RNU6-508P BTNL8 TRIM55 SLC35E3 MIR4659A MIR101-1 CDH11 ZSCAN10 LINC02278 LINC02498 HIPK4 RN7SKP45 MIR4731
LINC02603 MIR3671 SLC46A2 UPK3A COBL RNA5SP234 LINC00691 JPX RNU1-115P DEMA1 OR6B2 FRMPD1 MIR4660 RANGRF LINC03147 PCDHGA3 CEMP1 UBAP2L DNALI1 MIR548AJ1 SLC34A1 YEATS2-AS1 LINC01398 RNU6-711P CCDC13-AS1
TCF7 SUMO2 IKBKG RAB32 RNA5SP75 MIR3178 MYO7A MIR548AR S100A7P3 RNU6-865P RNU1-72P CTLA4 LEMD1 CLSTN2 LTAP1 MIR633 MIR365B RNU5E-3P MIR4725 MIGA1 BST2 BISPR MVB12A RN7SL601P MIR5089
SCARNA10 RNA5SP21 LINC01375 CENPE LINC00582 DCHS2 CDK5RAP3 ARAP1-AS2 RNA5SP79 RNU6-14P LINC01535 FCER1A CCNY RPRML INHBA-AS1 LINC00598 MIR9-1HG PRRT3 INHBB ANKRD34C-AS1 PCDHGA2 SIGLEC8 CMTM3 STRA8 NXNL1
SLC27A1 SCGB2A1 MIR3666 LINC00618 SNIP1 CXCL3 PHOSPHO1 RN7SL67P ACTG2 OR6K2 RNU7-40P G6PD CYP4F8 PIM2 NCKAP1L CCDC175 LRRC66 FIGLA MGAT4D USP2-AS1 HSPB1 EPHB1 USP2 USP50 MIR6778
HLCS-IT1 GRM4 MIR3149 ANKRD34C SEC61A1 SLC25A35 NADSYN1 RN7SL251P ASIC2 IGFL3 DHCR7 RN7SL431P SPAG1 NDUFA10 GALK1 RN7SKP89 RN7SL654P SLA2 PIK3R5 EIF3F DDX53 RNU6-10P KRT79 WDR91 MIR9-1
CRISPLD2 CFAP65 IFT56 ADAM28 PPIL4 DUSP26 PRR15L RN7SL47P ATP6V1E2 RNA5SP378 FGF5 TRIB1 RNU7-196P PEDS1-UBE2V1 STX1B RNU6-1167P PCDHGB1 TMEM9 PEAR1 PEDS1 OSBPL10-AS1 MARS1 TEX51 CYP2E1 ZNF462
GLI1 CDH18 TSPAN2 PDPK1 VN1R1 MIR2052HG AMY2B KRT78 FAM161A ESR2 RN7SL73P TBC1D10A UGDH OR3A4P KIF12 SMIM7 IL18BP ARHGAP8 SLC25A45 CRPPA-AS1 RHOQ UGDH-AS1 ASTL PRRT3-AS1 MIR486-1
ZC3H4 NKTR UROD MIR4321 QTRT2 RNU1-151P PABPC1L2A LAMC2 RP1L1 PPFIBP2 IGKC TCF7L1-IT1 ERRFI1 RNU4-16P TMEM38A CSDE1 SEC22C SAE1 ITGB6 AMBN CUL5 LINC00572 RN7SL647P RNU6-674P NAP1L2
IVD HECTD3 TET2 STK38L ATP6V1H NBEA RNU1-101P GINS4 AMDHD2 VTI1A ATP2C1 PPA1 SH3GL3 ZDHHC6 SS18L2 OAZ1 RNU6-1299P NKAIN4 CYMP-AS1 EXOC6B KIDINS220 ULK1 ARFGAP1 AMH SLC30A9
CPA6 RNU6-1304P RN7SL223P GPR52 JSRP1 PLA2G4A MIR4297 MIR3131 RNU6-456P GABRA5 LINC01254 ACSS1 LINC01270 ARHGEF2 OR4C5 CLEC5A ZCCHC24 MIR135B RHBDF2 CCDC194 RNY1P2 RNF217-AS1 LINC01985 MIR6509 FUNDC1
RAB5A RN7SL862P NLRP10 MIR4316 EFHB MIR3141 MAEA IZUMO2 RN7SL798P CDK5R2 FRMD8 SNAP25-AS1 RNA5SP82 RNF217 RNU6-953P CDC16 PDGFA CSTA IGFN1 TMEM221 GRIA1 ZDHHC11 DISC1 SLC35A2 MOCS3
USP30-AS1 MX1 TPD52 LINC02335 PCDHGA1 DHX9 PABPC3 IGKJ5 ADH7 TMEM246-AS1 POP4 DPM1 RN7SKP171 RNU6-794P GMCL1 IHH STAT2 LINC02090 AMBP LINC01378 PAX9 IGKJ4 ENOX1-AS2 CEBPZ CACNG2
NDUFAF7 PCDHGA4 NOP56 ZNF772 ZG16B IGKJ3 MIR4738 SIKE1 PMS2 MIER2 UNK SSU72 SNED1 IGKJ2 UHRF2 AIMP2 SAP30L-AS1 ZNF350-AS1 RNU1-22P SAP30L MIR1292 CCDC90B OR6K3 MAP6D1 ZNF703
OR7A10 SERGEF MIR3164 ZNF185 LRRC52 AFP GLCCI1 WDR20 IGKJ1 ZNF205 TAS2R60 POLR2K RNU6-344P LRRK1 HSP90AA1 ADRA2B FILIP1L MYH14 IL23A RNU6ATAC7P FAM234B LINC01538 AGO3 PAN2 PTPRA
LMO1 H3-3B FAM237A PMP22 TGM7 CAV2 RNU6-1020P LCMT2 MEGF9 LMAN2L MAPDA TPGS2 ZBP1 CHODL KIAA1328 METAP2 AGGF1 HPYR1 LYPD8 SNORD110 OR6B3 IRF4 RN7SL41P PELATON MIR6754
CD96 FBXW12 APOF PRCD MIR6724-2 INHBA CC2D2A PCSK1 QRICH2 LINC01013 RNU6-1289P CCL2 PDZD4 CALD1 PRSS22 SNORA51 RN7SL670P RN7SL783P TRIM58 CLSTN1 C1GALT1 INHBE KLF7 ANO2 DUSP2
RNA5SP377 LINC00603 LINC02050 ACOT9 SMKR1 TMTC2 SGCB XKRX DRP2 PRDM14 CCDC182 TPH1 FOXB2 MIR214 RALGAPA2 ATP6V0C LBP TXNL1 MIR7845 SNORD86 GAS7 RN7SL460P RN7SKP61 JPT1 ESRG
WDR7 RNA5SP252 LINC01843 MIR373 CD70 OSBPL11 SNORD56 RNU4-12P ARHGEF17 ANP32D PCDHB1 MIR676 TTLL8 TMEM245 UCMA LINC02400 ZC3HAV1 USP33 SNORD57 CTSV IBA57 VPS37B RN7SL691P MIR7158 LINC01821
SHMT1 PCDHGB2 CAPN1 OR9A4 MIR372 KIF2B IBA57-DT LINC01494 GPR119 MIR193A MIR548XHG MIR371A SNORA3B HSD17B3-AS1 LINC00836 SIK2 RNA5SP372 RGS20 MIR3667 HSD3B7 MIR4705 LINC01765 SGK2 CRH RNU2-37P
ANKLE2 RNA5SP513 CHRNB4 MIR3973 FBXO43 NOD1 MTHFSD SPTA1 MIR101-2 TNFRSF25 ARAP1-AS1 KCNA10 EXT2 RUVBL1-AS1 NKX6-3 LINC00544 MRPL40 CAMSAP2 RNU6-968P PPP1R2 YTHDF3 OPRK1 KIAA1755 RNA5SP171 RCSD1
YTHDF3-DT MCM5 NLRP12 DCAF4L1 SPMAP2 SNORA3A USP30 NTRK3-AS1 RAX MRPL51 MIR5584 RNU6ATAC8P TNFRSF17 ARHGAP18 USP40 LRRC71 BTK RPL36A ALPK3 RPL36A-HNRNPH2 NCAPD2 OR7C1 CARS1 RGS14 MAVS
OR7A5 MIR1270 RNU6-735P GPR22 CALCA TIGD3 AXL ARHGEF15 SNORA80D IKBIP MIR6796 APAF1 ALB TRIM62 LINC01989 ELMOD2 RPL27A LSM8 LINC02160 NUP85 SVOP GAPDH ARHGAP9 CYP4F3 TPCN2
LAMP3 RNU6-1017P ZNF124 EPHA1 PI3 DYNC1LI2 BLACAT1 PAK3 TFDP3 KCNQ3 OR10J3 S100A7A TMEM240 NOS2 RNU6-1246P PCDHGA5 MRGPRX2 NOL7 TAF7 PLEKHJ1 MIR199A2 SPATA45 RPF1 DNM3OS APOD
FAM156A MIR5708 PANK2 RNU7-3P RNU6-1034P TIMM8A TSPAN14 SLC16A9 EPHA1-AS1 LINC02480 CRELD1 SASH1 PXDN GRID1 RN7SL321P SCGB1D1 COL26A1 IL17D S1PR1 RNY1P14 COL5A2 SCUBE1 ZNF419 LINC02544 PEAK3
S100A7 HNRNPUL1 PRX MED26 RN7SL681P CAPN9 OR2W3 PFN3 DAB2IP SF3A2 NTRK3 TMED3 PTPDC1 PNPO GPRIN2 ASAH1 SP2-AS1 MIR6789 LRRN2 ADRB2 SMCO4 LINC01449 MIR3196 CEACAM18 MIR31HG
PLAAT2 JAZF1-AS1 MIR4326 MIR3129 IGFL2 GNE BAHD1 GNGT2 MIR2278 SSR2 OSBPL2 SWAP70 IDH3B JAZF1 SILC1 RN7SL443P SIRAL2 RNU6ATAC29P ZNF350 RNA5SP37 LRRTM4 ABI3 MICOS10 NBL1 SNORA53
MICOS10-NBL1 SLC8B1 LINC02530 IL13RA1 OBSCN CLEC4F NHLRC3 MIRLET7D RNU7-55P RMST MIR1227 IL19 PROSER1 GIMAP5 RNA5SP449 CPLX4 GRK6 EFCAB3 RNU6-556P RSPH10B PRSS21 TIMM17B LINC00467 RNU6-1054P PLVAP
OR3A1 PLBD2 LMAN2 BPI PQBP1 GPAT2 RP2 ACAP2 MIR3648-1 LINC00460 TOX2 RNU4-31P FBXO11 SRP9 OR7A17 ORM1 COMMD1 LINC01273 FOXF1 KRT4 SFXN5 TEX264 FGGY CCT4 RN7SL621P
LINC02873 LINC01644 MAGT1 MCCC1 BIRC7 FAM3A MIR3665 ITGB1BP2 LYLDT1 KRTAP21-1 MDM2 LINC02214 KLHL29 FGF12-AS1 SLAIN1 LINC00608 BFSP2 HSD17B11 GINM1 IL17REL LINC01788 RPL35A ENAM SOX7 ADD2
OMP MIR4502 MIR6502 UBALD2 UBR5 PTPN4 LINC01416 LARS2 ERLIN2 RNU6-1160P PCDHGB3 MIRLET7F1 FENDRR SOX14 BEND3 SLC25A14 SPDYC CTTNBP2NL A2M RN7SL541P GAPVD1 ALDH1A3 NBAT1 RN7SKP94 MIRLET7A1
FAM223A CMTM2 RNU6-858P TNFRSF13B LINC01257 RNA5SP324 MGAM CTBP1 RNU6-408P RNA5SP238 RN7SKP212 LINC02414 RNU6-1222P BFSP2-AS1 BRD1 INTS12 PEX2 SPATA18 NUP210L LINC02445 RNU1-91P LINC00297 PDE2A GTSF1 CASTOR1
SPINK8 ABCA13 MIR153-2 WFDC12 MIR6724-1 CLDN10-AS1 CTBP1-DT CFAP74 TEKT5 RUSC2 PLAAT3 SH2D6 LINC00396 SCGB1D2 MIR5011 APCDD1 CSMD3 RNU1-125P VASH2 ZNF749 CAPG STX4 CRIPT GSPT1 TRIP13
NPNT P4HA2 BRD9 MAP10 RNU6-534P TYRP1 RNU6-928P CCL7 UBE2V1 HEBP1 DGUOK TRIML2 FOXC2 ZNF585B NPY2R RN7SL323P TRAF5 PIGF OBSCN-AS1 COX7B TMEM26 ZNF383 COL20A1 ZNF213 SEMG2
C8orf74 NPIPB2 OR11L1 SMCR8 FOXC2-AS1 SNX29 RN7SL382P CYP4F22 SLC25A3 KRTAP8-1 OR4C3 SLC22A4 RNA5SP134 GIMAP1-GIMAP5 TOP3A GIMAP1 DPP10-AS2 RNA5SP445 AHSA2P TMEM26-AS1 TRIM66 PCDHGA6 RN7SL218P HHATL L3MBTL4-AS1
GPR173 UGT1A8 EVPLL HHATL-AS1 RNU6-854P CNPY2 LINC02147 IGSF22 ZNF519 F12 RN7SKP272 RNU6-642P SPTBN4 LINC01892 LINC01744 RN7SL508P NGEF POLR2M FLVCR1-DT BLVRB FAM133B MIR4523 LINGO3 FLVCR1 SAT1
KNSTRN RGS22 TAOK1 MIR8052 SAMD12-AS1 MIR621 SRPK2 TIMELESS TEX21P INHBC RNU5F-7P DPP10-AS3 ORM2 LINC00967 LINC02262 LINC02263 GJC2 LINC03042 L3MBTL1 NFASC H4C8 RN7SKP240 RNU4-53P SLC23A2 RNU6-675P
QTMAN RN7SL320P SAMD12 CMTM4 TATDN3 IL32 VSX1 NSL1 MMP17 EIF2B3 INSIG2 HIRA RNU6-6P RBMX2 SFSWAP RBPJL ZMIZ1 SNORA70C JADE2 LINC01186 MTMR11 OTUD5 RNU4-34P ZDHHC13 PTPN5
TADA1 IRAK3 ZNF773 MIR765 ZNF613 C22orf39 SMIM31 ATG5 ANKRD61 KRTAP21-2 CNNM4 UPF3A C20orf144 RNU6-1176P PLEKHG5 DET1 LINC01210 RNU6-722P SERTAD1 ZMIZ1-AS1 SYNPR-AS1 EFNB1 ZNF213-AS1 SLC14A2 RNU6-16P
OSGIN2 GOSR2 GATM AFG2B NTSR2 RNA5SP209 RNA5SP94 MATN4 CYP20A1 LINC00993 HRH3 RNPC3 MIR4436A CLDN12 MIR4286 TCL1A CCDC13-AS2 TAB3-AS1 GLA PACS1 AGPAT5 IGKV4-1 R3HDM2 SIGLEC10 DYNC1I2
HNRNPH2 RNU6-925P MCPH1-AS1 LINC02506 OLFML1 RNU6-882P JPH1 PDE3A PCED1A OR10A3 GDAP1 ARFIP1 LINC01717 LINC01834 DRC9 FEV LMLN TAS2R38 PIP5K1B MIR6512 TIGD4 VPS16 GNL2 MIR4464 TAF1
PITX2 ZFP62 MIR6842 CHRDL1 SDSL USP43 CCDC157 DNAJC1 RNU6-979P NPL THY1 PHACTR1 FNDC10 STOM GPAT4 SF3A1 SEMA6D RN7SKP285 RNU7-52P TRANK1 LINC01140 RNU6-1018P WFDC5 OVOL2 RNU4-85P
SLC25A2 CYGB HMOX1 GPAT3 RNU6-165P RNU6ATAC24P CCDC13 IL17RC LINC02358 ZNF326 NOX1 RN7SKP39 LINC01271 YWHAH OTUD7B RNU6-550P ZNF577 ZNF649-AS1 ADNP FOXL1 SLC19A4P LINC02378 ACTL10 MINAR2 ADNP-AS1
RTN4RL1 MIR7159 CASC23 MMP25-AS1 NPFFR1 RNF122 TCERG1L RNU6-607P RNU6-972P RNY1P13 PCDHGA7 MFRP YWHAH-AS1 MIR3936 CD207 CNTNAP2 ACTN1 LINC00343 FLYWCH2 LINC00504 PGLYRP2 L1CAM LINC01739 ACTN1-DT RCVRN
LINC01258 LINC01602 EPS15L1 MIR2115 RNU6-39P IL20 CMTM1 AGPS HSD17B13 AXIN2 NFE2L2 RN7SKP50 DPF2 LINC01098 RN7SKP37 RN7SL778P MTHFD1 CTC1 ATP7A IGFL4 PRR5-ARHGAP8 TET2-AS1 SDS CCDC191 MPRIP
VAMP1 RCAN1 C19orf47 LINC01016 LINC01787 SLC1A1 PLD3 PFAS CTAG1A NOG KCNF1 MYRIP INSRR MRLN RNU6-173P MYO16 RN7SL607P LINC01615 TUB DIPK2B TNS3 AP3M2 GLP2R CHRM3-AS1 MIR4724
ABI3BP GSG1L2 GUCY1A1 RNU6-624P MIR519A2 IFFO1 SF3B4 GUK1 LINC02232 LPIN1 SLC71A3P PERP NDUFS7 MYH2 KIAA0930 RNU6-219P MEAF6 MRPS11 LINC02241 MRPL46 ANO3 DIP2A AWAT2 CXCL5 LAYN
GGCT MIR516A2 SLC22A5 DPH1 RNA5SP300 FPR1 GPR17 MIR3936HG CEBPB SRRM4 RN7SL415P HIP1R RNU6-24P ALDOB PUS1 GABRD GPR75-ASB3 KRT3 MIR6758 SEMG1 PRF1 CABLES1 GPR75 BEX1 RN7SL104P
C1orf21 SNHG16 ERI1 CRYBA2 MIR6738 PCDHGB4 SLC19A3 RNU6-1041P ARHGEF3 CEBPB-AS1 EIF3B HAND1 NONO CDK18 ASPNAT SNX8 CCL11 IL17RD LRGUK ADRM1 MKI67 DLG1 CDKL4 SETD1A C1QTNF5
MIR5707 FYB1 ELF2 RNU6-934P C1orf198 H2BC10 MLC1 RN7SL700P SYT15 ZNF615 ZBTB44 SNORD1C BTN3A2 AP5S1 SNORA3C LINC02234 LINC01728 YTHDF1 METRNL CDK14 MX2 MIR375 GSN-AS1 CYP2S1 LINC02146
PGLS DLG1-AS1 RAB5IF GASAL1 PDE1B S100A8 RNU7-20P ARMCX4 LINC01022 RN7SL697P CALCB AGO1 ALCAM SATB2 RN7SL34P WASF1 RPS6KA3 SIGLEC12 CUL3 H3C8 MIR1283-2 ERCC8 CDC40 NDUFAF2 LMBR1
MIR6892 KRTAP7-1 STMP1 CYREN RN7SL168P SULT6B1 RN7SL808P DIP2A-IT1 NECAB3 RN7SL135P CS NEAT1 CEBPZOS PCDHGA8 LINC02508 FAM169A TAS2R41 KCND1 CACNA1A LDLRAD3 RN7SL314P OR10A6 TNKS CXADR ARHGEF6
ACCS NRXN2 RNY4P14 ICA1 OR2T8 CARS1-AS1 RN7SL718P SNORD1B HSPA5 PDGFC LARS2-AS1 GNA14-AS1 GOLGA7 ZNF592 THBS2 IGKV5-2 STK35 MIR516A1 RN7SL472P KLHL40 RNU1-108P DGKI XKR4 PLEKHF1 SNORD1A
GOLGA3 ZYX RNA5SP438 MIR4703 INTS6 PROK1 RNA5SP514 RNU2-70P GNG5 EEF1AKMT1 SERTM2 RNU6-1285P LINC01104 PDK4 RN7SL674P TGM5 RN7SL187P OR4S1 LINC01894 OR6K6 PTPRN2 ATAD3A SLC66A1 IFT52 LRRTM1

Transcription factor: SATB1 (SATB homeobox 1)
